Gene group: AF4/FMR2 family (AFF)
Species: Homo sapiens
Database: HGNC gene groups
Description: References: PMID:21330300.
Identifier: HGNC group 1145

Members (4):
- AFF1 (ALF transcription elongation factor 1)
- AFF2 (ALF transcription elongation factor 2)
- AFF3 (ALF transcription elongation factor 3)
- AFF4 (ALF transcription elongation factor 4)
